KLF7 (KLF transcription factor 7)
Homo sapiens, DoRothEA, low-confidence levels D and E

Confidence scale: A (highest, curated) to E (lowest, predicted from motifs or co-expression)

Confidence E, positive mode of regulation (385):
ABHD2, ACOT9, ACTB, ACTN4, ADARB1, ADCY3, ADD1, ADGRF5, AFAP1, AFF1, AGAP1, AGO4, AHNAK, AIDA, AKAP13, AKT3, ALDH1L2, AMOTL2, ANGPTL1, ANKRD40, ANO6, ANXA6, AOC3, APC, ARB2A,
ARHGAP19, ARHGAP26, ARHGAP6, ARHGEF17, ARHGEF26, ARID5B, ARNT2, ARSB, ASAP1, ATF7, ATG4D, ATL3, ATP10D, ATP11A, ATP11B, ATP11C, ATP2B4, ATP8B2, ATXN1, AXL, BCL9, BMPR2, BNIP2, C3orf70, CALD1,
CALU, CAP1, CAPZA2, CAV1, CAV2, CAVIN1, CAVIN2, CBL, CCDC50, CD302, CD93, CDC42BPA, CDC42EP3, CDIP1, CDS2, CELF2, CEP170, CFL2, CFLAR, CHN1, CHST3, CLASP1, CLIC4, CNOT8, CNR1,
CNTLN, COL4A1, COL4A2, COL5A2, COL6A3, CORO1C, CPEB2, CPNE8, CRIM1, CSGALNACT2, CTNNB1, CTTNBP2NL, DAAM2, DCLRE1B, DCP1A, DCTN1, DENND3, DENND5A, DIPK1A, DIXDC1, DNAAF9, DNAJC13, DOCK1, DOCK11, DOCK9,
DPM2, DPYD, DPYSL2, DPYSL3, DSE, DSTYK, DTNA, DYRK1A, EDF1, EFHD1, EHD2, ELF4, ELK3, ELMO1, EPAS1, EPS8, ERC1, ERG, ETS1, EZH1, FAM20B, FAT4, FBXL3, FBXO11, FBXO30,
FCHSD2, FER, FERMT2, FGD4, FGD5, FHL5, FILIP1, FILIP1L, FLNA, FMNL2, FMNL3, FMR1, FRY, GARRE1, GFOD1, GGT5, GIT2, GLI3, GNA13, GNAI2, GNAI3, GNAQ, GNB1, GNB4, GNE,
GPR137B, GPR161, GPR17, GRB10, HACL2, HECTD2, HIP1, HIPK3, HSPG2, IFIT5, IFNGR1, IGF1R, IL6ST, ILK, IRAK3, IRS1, IRS2, ITGA1, ITGB1, ITPR1, ITSN1, JAK1, JOSD1, JTB, KAT6A,
KATNAL1, KBTBD2, KCTD12, KIDINS220, KIF13A, KIF1B, KIRREL1, KLF12, KLF6, KLHL42, KMT2A, LAMC1, LATS2, LBR, LCA5, LDLRAD4, LIFR, LIMS2, LIN7A, LIX1L, LMOD1, LPP, LRCH1, LRRFIP1, LRRFIP2,
LTBP1, LYST, MACF1, MAML2, MAP1B, MAP3K3, MAP7D3, MBNL1, MED13L, MEF2A, MMGT1, MPDZ, MRPL2, MRPL57, MRPS34, MRTFB, MSN, MSRB3, MTURN, MYH9, MYO5A, MYRIP, NACC2, NAP1L1, NCOA3,
NEDD9, NEK7, NEURL1B, NEXN, NHS, NHSL2, NOD1, NOTCH2, NPTN, NRP2, NUMB, OTUB1, PACSIN2, PAG1, PALLD, PARD3B, PARVA, PCDH19, PCDHGA4, PCNX1, PEAK1, PELI2, PHC1, PICALM, PIK3C2A,
PIK3CA, PIP4K2A, PKD2, PLCL2, PLN, PLSCR4, PPP1R12A, PPP1R12B, PRDM2, PREX2, PRICKLE2, PRKAG2, PRKX, PTPN12, PTPN21, PTPRB, PTPRM, PXDN, PYM1, QKI, RAB31, RAPGEF1, RAPGEF2, RASAL2, RASGRP2,
RASSF3, RBFOX2, RBMS1, RBMS2, RBMS3, RBPJ, RECQL, RENBP, RHOA, RHOD, RIMOC1, RNF115, RNF180, RNF217, RNF38, ROCK1, ROCK2, RPS18, RSU1, RUNX2, S1PR1, SACS, SASH1, SBF2, SCRN1,
SEC14L1, SEPTIN11, SEPTIN7, SERINC1, SESTD1, SETD7, SGCB, SGTB, SHROOM4, SKI, SLC12A6, SLC13A4, SLC38A2, SLC9D1, SLMAP, SMPD2, SOS2, SP100, SPARCL1, SPART, SPTAN1, SRF, SRGAP2, SRGAP2C, SSH1,
SSH2, STARD13, STARD8, STAT5B, STAT6, STOM, STON1, STX2, SVIL, SWAP70, SYNPO2, SYT11, TACC1, TANC1, TCF12, TCF4, TEAD1, TGFBR2, TGOLN2, TIMP3, TJP1, TLN1, TMEM134, TMEM43, TMEM47,
TMTC1, TNS1, TPM1, TRAF4, TRAK2, TRAM2, TRIB2, TRIO, TRPC6, TTC28, TXN2, USP25, UTRN, VCL, VEZF1, VGLL3, WASF2, WBP4, WDFY3, WDR26, WIPF1, WNK1, WWC2, XYLT1, YPEL2,
ZBTB38, ZC3H13, ZEB1, ZFHX3, ZHX3, ZNF106, ZNF22, ZNF438, ZNF532, ZNF792
